Organism: Mus musculus
Source: Alliance of Genome Resources disease annotations
Evidence codes: IEA electronic annotation

Associated genes (1):
- Flna (filamin, alpha): implicated via orthology, IEA based on FLNA (Hsa)

Disease: terminal osseous dysplasia
A syndrome characterized by skeletal dysplasia of the limbs, pigmentary defects of the skin, and recurrent digital fibroma during infancy that has material basis in heterozygous mutation in the FLNA gene on chromosome Xq28.
Identifier: DOID:0112149
Synonyms: digital osseous dysplasia with facial pigmentary defects and multiple frenula; ODPD; ODPF; ODPF syndrome; terminal osseous dysplasia and pigmentary defects; terminal osseous dysplasia-pigmentary defects syndrome
Parent terms: is a X-linked monogenic disease; is a autosomal dominant disease; is a pigmentation disease; is a syndrome; is a osteochondrodysplasia; is a Congenital Foot Deformities; is a Congenital Hand Deformities
